Organism: Homo sapiens
Source: miEAA, GO Annotations indirect mature

microRNAs (244):
hsa-miR-30a-5p, hsa-miR-548an, hsa-miR-3121-3p, hsa-miR-4472, hsa-miR-221-3p, hsa-miR-504-3p, hsa-miR-5007-3p, hsa-miR-940, hsa-miR-6731-5p, hsa-miR-4667-5p, hsa-miR-3148, hsa-miR-519b-3p, hsa-miR-6733-5p, hsa-miR-195-5p, hsa-miR-6808-5p, hsa-miR-5011-5p, hsa-miR-3609, hsa-miR-324-3p, hsa-miR-3123, hsa-miR-4731-3p, hsa-let-7a-5p, hsa-miR-6794-3p, hsa-miR-4277, hsa-miR-5584-3p, hsa-miR-4458,
hsa-let-7d-5p, hsa-miR-1913, hsa-miR-519e-5p, hsa-miR-3150a-3p, hsa-miR-218-5p, hsa-miR-22-5p, hsa-miR-4446-5p, hsa-miR-185-5p, hsa-miR-4733-3p, hsa-miR-889-3p, hsa-miR-30d-5p, hsa-miR-4275, hsa-miR-4758-3p, hsa-miR-204-5p, hsa-let-7c-5p, hsa-miR-1275, hsa-let-7g-5p, hsa-miR-6878-5p, hsa-miR-4801, hsa-miR-4796-3p, hsa-miR-4716-3p, hsa-miR-512-3p, hsa-miR-6871-5p, hsa-miR-4468, hsa-miR-4760-3p,
hsa-miR-135a-5p, hsa-miR-3122, hsa-miR-6867-5p, hsa-miR-4525, hsa-miR-224-5p, hsa-miR-548c-3p, hsa-miR-625-5p, hsa-miR-505-3p, hsa-miR-548ax, hsa-miR-30c-5p, hsa-miR-1233-5p, hsa-miR-466, hsa-miR-7155-5p, hsa-miR-139-5p, hsa-miR-4495, hsa-miR-3652, hsa-miR-5006-3p, hsa-miR-380-3p, hsa-miR-200b-3p, hsa-miR-1205, hsa-miR-3129-3p, hsa-miR-519d-3p, hsa-miR-4306, hsa-miR-6499-3p, hsa-miR-6763-5p,
hsa-miR-6825-5p, hsa-miR-202-3p, hsa-miR-6835-3p, hsa-miR-8085, hsa-miR-7851-3p, hsa-miR-335-5p, hsa-miR-4735-5p, hsa-miR-4447, hsa-miR-1911-3p, hsa-miR-3714, hsa-miR-1283, hsa-miR-1255a, hsa-miR-30b-5p, hsa-miR-490-5p, hsa-miR-205-5p, hsa-miR-628-5p, hsa-let-7b-5p, hsa-miR-106b-5p, hsa-miR-20b-5p, hsa-miR-637, hsa-miR-510-3p, hsa-miR-330-3p, hsa-miR-6832-3p, hsa-miR-548ao-5p, hsa-miR-4645-5p,
hsa-miR-1255b-5p, hsa-miR-21-5p, hsa-miR-3163, hsa-miR-4789-5p, hsa-miR-6769a-5p, hsa-miR-498-5p, hsa-miR-1296-3p, hsa-miR-6513-5p, hsa-miR-939-5p, hsa-miR-3135b, hsa-miR-4639-3p, hsa-miR-4745-5p, hsa-miR-5583-5p, hsa-miR-519a-3p, hsa-miR-5698, hsa-miR-30e-5p, hsa-miR-6893-5p, hsa-miR-92a-2-5p, hsa-miR-10b-3p, hsa-miR-664a-5p, hsa-miR-548t-5p, hsa-miR-3158-5p, hsa-miR-4700-5p, hsa-miR-8089, hsa-miR-4430,
hsa-miR-564, hsa-miR-6870-5p, hsa-miR-98-5p, hsa-miR-4455, hsa-miR-187-5p, hsa-miR-3937, hsa-miR-3124-3p, hsa-miR-4330, hsa-miR-4755-5p, hsa-miR-515-5p, hsa-miR-4794, hsa-miR-676-5p, hsa-miR-5695, hsa-miR-654-5p, hsa-miR-548v, hsa-miR-17-3p, hsa-miR-144-5p, hsa-miR-5699-5p, hsa-miR-5011-3p, hsa-miR-143-5p, hsa-miR-6840-3p, hsa-miR-873-5p, hsa-miR-93-5p, hsa-miR-10a-5p, hsa-miR-3180-5p,
hsa-miR-4481, hsa-miR-519d-5p, hsa-miR-2392, hsa-miR-548ah-5p, hsa-miR-3690, hsa-miR-122-5p, hsa-miR-92a-3p, hsa-miR-4668-5p, hsa-miR-6788-5p, hsa-miR-4278, hsa-miR-526b-3p, hsa-miR-210-3p, hsa-miR-3913-5p, hsa-miR-605-5p, hsa-miR-211-5p, hsa-miR-17-5p, hsa-miR-765, hsa-miR-5010-5p, hsa-miR-379-3p, hsa-miR-6744-5p, hsa-miR-132-3p, hsa-miR-203a-3p, hsa-miR-574-5p, hsa-miR-30c-2-3p, hsa-miR-4643,
hsa-miR-511-3p, hsa-miR-124-3p, hsa-miR-6794-5p, hsa-miR-548az-5p, hsa-miR-30c-1-3p, hsa-miR-10b-5p, hsa-miR-411-3p, hsa-miR-138-5p, hsa-miR-7844-5p, hsa-miR-891a-3p, hsa-miR-4790-3p, hsa-miR-6805-5p, hsa-miR-3189-5p, hsa-miR-3175, hsa-miR-190a-3p, hsa-miR-4723-5p, hsa-miR-222-3p, hsa-miR-592, hsa-miR-1184, hsa-miR-9-5p, hsa-miR-106a-5p, hsa-miR-2278, hsa-miR-32-3p, hsa-miR-3169, hsa-miR-20a-5p,
hsa-miR-6778-5p, hsa-miR-4789-3p, hsa-miR-7111-5p, hsa-miR-4795-5p, hsa-miR-7106-5p, hsa-miR-151a-3p, hsa-let-7i-5p, hsa-let-7e-5p, hsa-miR-7154-3p, hsa-miR-200c-3p, hsa-miR-5693, hsa-let-7f-5p, hsa-miR-6739-5p, hsa-miR-497-3p, hsa-miR-6882-3p, hsa-miR-361-5p, hsa-miR-4644, hsa-miR-4484, hsa-miR-4254, hsa-miR-320a-3p, hsa-miR-623, hsa-miR-450a-1-3p, hsa-miR-6768-3p, hsa-miR-597-5p, hsa-miR-142-3p,
hsa-miR-1-3p, hsa-miR-6769b-5p, hsa-miR-4436b-5p, hsa-miR-4673, hsa-miR-6732-5p, hsa-miR-155-5p, hsa-miR-3153, hsa-miR-7702, hsa-miR-541-3p, hsa-miR-130b-3p, hsa-miR-619-3p, hsa-miR-625-3p, hsa-miR-4500, hsa-miR-1277-5p, hsa-miR-1343-5p, hsa-miR-1304-3p, hsa-miR-4665-5p, hsa-miR-16-5p, hsa-miR-519c-3p

microRNA set: positive regulation of aspartic-type endopeptidase activity involved in amyloid precursor protein catabolic process (GO:1902961)
